negative regulation of cAMP-dependent protein kinase activity
Homo sapiens, miEAA, miRPathDB GO Biological process mature

microRNAs (1):
hsa-miR-155-5p
